GARIN3 (Homo sapiens): relations recorded in MSigDB transcription factor motif sets

GARIN3 has its expression controlled by ESR1; LEF1; RUNX2; STAT5A; TCF3.